Relations of Homo sapiens C5orf24 in MSigDB transcription factor motif sets, through Pathway Commons

C5orf24 has its expression controlled by LEF1.